Organism: Mus musculus
Source: miEAA, GO Annotations indirect mature

microRNAs (65):
mmu-miR-149-5p, mmu-miR-3473c, mmu-miR-148a-3p, mmu-miR-124-3p, mmu-miR-343, mmu-miR-301b-3p, mmu-miR-1934-5p, mmu-miR-467f, mmu-miR-466d-5p, mmu-miR-377-3p, mmu-miR-207, mmu-miR-206-3p, mmu-miR-26a-5p, mmu-miR-33-5p, mmu-miR-342-3p, mmu-miR-127-3p, mmu-miR-329-3p, mmu-miR-488-3p, mmu-miR-466f-3p, mmu-miR-432, mmu-miR-3971, mmu-miR-3102-5p, mmu-miR-1a-3p, mmu-miR-690, mmu-miR-1912-3p,
mmu-miR-362-3p, mmu-miR-34b-5p, mmu-miR-19b-3p, mmu-miR-139-5p, mmu-miR-466l-5p, mmu-miR-181a-5p, mmu-miR-34a-5p, mmu-miR-431-5p, mmu-miR-669m-5p, mmu-miR-129-5p, mmu-miR-5135, mmu-miR-466m-5p, mmu-miR-669e-5p, mmu-miR-144-3p, mmu-miR-466h-5p, mmu-miR-9-5p, mmu-miR-10b-5p, mmu-miR-30e-5p, mmu-miR-466k, mmu-miR-7b-5p, mmu-miR-1188-5p, mmu-miR-223-3p, mmu-miR-133a-3p, mmu-miR-466j, mmu-miR-17-5p,
mmu-miR-698-3p, mmu-miR-425-5p, mmu-miR-758-3p, mmu-miR-470-5p, mmu-miR-10a-5p, mmu-miR-339-5p, mmu-miR-466i-5p, mmu-miR-323-5p, mmu-miR-330-5p, mmu-miR-706, mmu-miR-340-5p, mmu-miR-24-3p, mmu-miR-466i-3p, mmu-miR-33-3p, mmu-miR-466n-5p

microRNA set: phagocytosis, engulfment (GO:0006911)
